Organism: Saccharomyces cerevisiae S288C
Source: Gene Ontology annotations
Aspect: molecular function
Evidence codes: IBA biological aspect of ancestor; IDA direct assay; IEA electronic annotation; IGI genetic interaction; IMP mutant phenotype

Genes annotated directly (2):
- MRM2 (21S rRNA (uridine2791-2'-O) methyltransferase): enables, IDA PMID:11867542; IMP PMID:11867542; IMP PMID:14636587; IBA; 1 more
- SPB1 (27S pre-rRNA (guanosine2922-2'-O)-methyltransferase): enables, IGI with SNR52 PMID:14636587; IBA; IEA

GO term: rRNA (uridine-2'-O-ribose)-methyltransferase activity
Catalysis of the reaction: a uridine in rRNA + S-adenosyl-L-methionine = a 2'-O-methyluridine in rRNA + S-adenosyl-L-homocysteine + H+.
Identifier: GO:0008650
Synonyms: rRNA (uridine-2'-O-)-methyltransferase activity
Parent terms: is a rRNA (uridine) methyltransferase activity; is a RNA 2'-O-methyltransferase activity
